ZNF646 (Homo sapiens): relations recorded in curated interaction databases

ZNF646 interacts with AIM2 (IntAct/BioGRID) [PMID 25665578]; BRPF3 (BioGRID) [PMID 31753913]; BTN2A1 (HPRD) [PMID 16189514]; C9orf72 (IntAct) [PMID 29950492]; CBX3 (BioGRID) [PMID 34079125]; CIC (BioGRID) [PMID 29844126]; CUL3 (BioGRID) [PMID 35563538]; DGCR8 (IntAct/BioGRID) [PMID 28514442]; EFEMP1 (IntAct/BioGRID) [PMID 28514442, 33961781]; EMSY (IntAct/BioGRID) [PMID 25416956]; GAPDH (IntAct/BioGRID) [PMID 30021884]; H1-7 (BioGRID) [PMID 33961781]; H2AB2 (BioGRID) [PMID 33961781]; H2AB3 (BioGRID) [PMID 33961781]; KRR1 (BioGRID) [PMID 33961781]; LEUTX (IntAct/BioGRID) [PMID 32296183]; LTBP2 (BioGRID) [PMID 33961781]; MDFI (IntAct/BioGRID/HPRD) [PMID 16189514, 19060904]; NINL (IntAct/BioGRID) [PMID 16189514]; NOTCH2 (BioGRID) [PMID 33961781]; NSA2 (IntAct/BioGRID) [PMID 26186194, 28514442]; OASL (BioGRID) [PMID 33961781]; PRKG1 (IntAct/BioGRID) [PMID 25416956, 31515488]; PRKRA (BioGRID) [PMID 33961781]; PRNP (BioGRID) [PMID 36543142].
ZNF646 interacts with PYHIN1 (IntAct/BioGRID) [PMID 25665578]; REXO4 (BioGRID) [PMID 33961781]; RGS3 (IntAct/BioGRID) [PMID 28514442, 33961781]; RNF4 (BioGRID) [PMID 29180619]; RPL13 (BioGRID) [PMID 33961781]; RPL19 (BioGRID) [PMID 33961781]; RPL36 (BioGRID) [PMID 33961781]; RPS10 (BioGRID) [PMID 33961781]; RPS19 (BioGRID) [PMID 33961781]; SRSF4 (BioGRID) [PMID 33961781]; SRSF5 (BioGRID) [PMID 33961781]; TNFRSF13B (IntAct/BioGRID) [PMID 28514442, 33961781]; TRAF2 (IntAct/BioGRID/HPRD) [PMID 16189514]; UBE2I (IntAct/BioGRID/HPRD) [PMID 16189514]; UBE2O (BioGRID) [PMID 34921745]; VIRMA (BioGRID) [PMID 29507755]; ZBTB47 (BioGRID) [PMID 33961781]; ZNF668 (BioGRID) [PMID 33961781].